Organism: Homo sapiens
Source: Harmonizome dataset GO Biological Process Annotations 2015
Set type: biological process

Genes (15):
- ADK (adenosine kinase)
- APRT (adenine phosphoribosyltransferase)
- CDA (cytidine deaminase)
- DCK (deoxycytidine kinase)
- HPRT1 (hypoxanthine phosphoribosyltransferase 1)
- MTAP (methylthioadenosine phosphorylase)
- PRTFDC1 (phosphoribosyl transferase domain containing 1)
- TK1 (thymidine kinase 1)
- TK2 (thymidine kinase 2)
- TYMP (thymidine phosphorylase)
- UCK1 (uridine-cytidine kinase 1)
- UCK2 (uridine-cytidine kinase 2)
- UCKL1 (uridine-cytidine kinase 1 like 1)
- UPP1 (uridine phosphorylase 1)
- UPP2 (uridine phosphorylase 2)

Gene set: nucleoside salvage
Any process which produces a nucleotide, a nucleobase linked to either beta-D-ribofuranose (ribonucleoside) or 2-deoxy-beta-D-ribofuranose (a deoxyribonucleotide), from derivatives of it without de novo synthesis. (Gene Ontology, GO_0043174)
Link: http://amigo.geneontology.org/amigo/term/GO:0043174
